Organism: Homo sapiens
Source: Alliance of Genome Resources disease annotations
Evidence codes: IAGP association of genotype and phenotype

Associated genes (1):
- SALL1 (spalt like transcription factor 1): implicated, IAGP PMID:16088922; IAGP PMID:11102974

Disease: middle lobe syndrome
A lung disease that is defined as a recurrent or chronic collapse of the right middle lobe, right upper lobe or lingula of the lung. It is caused by endobronchial tumour, granulomatous infections, lymphadenopathy, foreign bodies, endobronchial silicotic nodules, inspissated mucus associated with cystic fibrosis or inflammation as a result of an infection.
Identifier: DOID:2810
Synonyms: Brock's syndrome; Brocks Syndrome; Brock Syndrome; middle lobe syndromes
Parent terms: is a syndrome; is a lung disease; is a Pulmonary Atelectasis
